# central nervous system neuron differentiation

Organism: Xenopus tropicalis
Source: Gene Ontology annotations
Aspect: biological process
Evidence codes: IBA biological aspect of ancestor

The process in which a relatively unspecialized cell acquires specialized features of a neuron whose cell body resides in the central nervous system.

Genes annotated directly (3):
- brinp1 (bone morphogenetic protein/retinoic acid inducible neural-specific 1): involved in, IBA
- brinp2 (BMP/retinoic acid inducible neural specific 2): involved in, IBA
- brinp3 (bone morphogenetic protein/retinoic acid inducible neural-specific 3): involved in, IBA

Further genes annotated to more specific terms (15):
- agtpbp1 (ATP/GTP binding carboxypeptidase 1)
- draxin (dorsal inhibitory axon guidance protein)
- kifbp (kinesin family binding protein)
- lhx6 (LIM homeobox 6)
- lhx8 (LIM homeobox 8)
- lmo4 (LIM domain only 4, gene 1)
- LOC100486032 (motor neuron and pancreas homeobox protein 1-like)
- mnx1 (motor neuron and pancreas homeobox 1)
- ndnf (neuron-derived neurotrophic factor)
- spast (spastin)
- sptbn4 (spectrin, beta, non-erythrocytic 4)
- tbr1 (T-box, brain 1)
- ventx2 (VENT homeobox 2 gene 1)
- ventx2.2 (VENT homeobox 2, gene 2)
- zc4h2 (zinc finger, C4H2 domain containing)

Identifier: GO:0021953
Parent terms: is a neuron differentiation; part of central nervous system development
Child terms with annotated genes: spinal cord motor neuron differentiation (6); commissural neuron differentiation in spinal cord (1); cerebellar Purkinje cell differentiation (1); forebrain neuron differentiation (4); central nervous system neuron development (6)
